Kinome_2010
Homo sapiens, DSigDB

Evidence: kinase inhibitor profiling, Roche panel

Targets (16):
- SYK (spleen associated tyrosine kinase): Ki 10.0 nM
- FLT1 (fms related receptor tyrosine kinase 1): Ki 1.99526 nM
- HIPK4 (homeodomain interacting protein kinase 4): Ki 10.0 nM
- LCK (LCK proto-oncogene, Src family tyrosine kinase): Ki 10.0 nM
- MELK (maternal embryonic leucine zipper kinase): Ki 3.98107 nM
- JAK3 (Janus kinase 3): Ki 10.0 nM
- AXL (AXL receptor tyrosine kinase): Ki 7.94328 nM
- PLK4 (polo like kinase 4): Ki 1.99526 nM
- FGFR1 (fibroblast growth factor receptor 1): Ki 7.94328 nM
- LYN (LYN proto-oncogene, Src family tyrosine kinase): Ki 6.30957 nM
- AURKB (aurora kinase B): Ki 3.98107 nM
- FLT4 (fms related receptor tyrosine kinase 4): Ki 12.5893 nM
- NTRK3 (neurotrophic receptor tyrosine kinase 3): Ki 10.0 nM
- KDR (kinase insert domain receptor): Ki 7.94328 nM
- FRK (fyn related Src family tyrosine kinase): Ki 1.0 nM
- FYN (FYN proto-oncogene, Src family tyrosine kinase): Ki 7.94328 nM
